microRNA set: NONMMUG001898
Species: Mus musculus
Database: miEAA, NPInter precursor

microRNAs (1):
mmu-mir-27b
